PMC7523182-Table 2.XLSX-Lipid Metabolism pathways-RORA RORA
Homo sapiens, Enrichr library Rummagene transcription factors

Study: PMC7523182
Set type: gene sets mined from supplementary tables of open-access papers
Resource: https://rummagene.com/

Genes (11):
ACOT1, ACOT2, AGRP, CHKA, ELOVL4, GPAM, GPX1, PLEKHA8, PLEKHA8P1, SGMS2, SLC27A6
